# Psammomatous Meningioma

Organism: Homo sapiens
Source: Enrichr library DisGeNET
Set type: genes associated with a disease
Resource: https://www.disgenet.org

Genes (14):
AKT1 ALAD ALK BAP1 CST3 CSTB CTSL HES1 MLLT10 NF2 PGR PTEN RET SMO
